Gene list: GAPO syndrome ORPHA:2067
Species: Homo sapiens
Database: Enrichr library Orphanet Augmented 2021
Set type: genes associated with a disease
Resource: http://www.orphadata.org/

Genes (101):
UACA, PARVA, NCKAP1, ENAH, FIGN, PLS3, LARP6, ANTXR1, COL4A1, NR2F2, FSTL1, LAMC1, TJP1, HSPA12A, GLI2, COL4A5, LRIG3, GNG12, GPX8, SNX7, FRMD6, LAMB1, EFEMP1, MAP1B, GPR176,
CACNA2D1, SH3D19, DDAH1, YAP1, NUAK1, CCN2, PARD3B, COL12A1, TEAD1, LIMCH1, RND3, GJA1, GPC1, DAB2IP, TUSC3, RBFOX2, MYO1B, FAT4, DST, TANC1, FKBP9, RASSF8, DENND2B, SMARCA1, MPDZ,
CCN1, CHST3, EDNRA, ADGRL2, CDC42BPA, DOCK1, PALLD, COL4A2, PPIC, EPB41L1, BCAR1, FERMT2, AMOTL2, SNAI2, TMEM47, OBSL1, ADCY6, PTPRG, TENM3, SH3PXD2B, PHLDB1, MAGI1, FBLN1, SCARA3, AMOTL1,
PTPRF, HTRA1, PTPN21, EGFR, ARHGEF17, GPR161, NAV2, RAI14, FBXL7, APBB2, LAMB2, COL5A2, LIFR, KIRREL1, CALD1, AADAT, CAP2, FAT1, SLIT2, GLI3, FKBP10, MID1, LRP4, WWTR1, SYDE1,
COL16A1
